Organism: Homo sapiens
Source: GTRD 20.06 (part 5 of 12)
Method: at least one ChIP-seq meta-cluster of the factor in the promoter, -1000 to +100 bp from the transcription start site

Bound genes, continued:
ENSG00000235050 ENSG00000235051 ENSG00000235058 ENSG00000235064 ENSG00000235072 ENSG00000235079 ENSG00000235084 ENSG00000235095 ENSG00000235101 ENSG00000235102 ENSG00000235105 ENSG00000235108 ENSG00000235115 ENSG00000235120 ENSG00000235121 ENSG00000235128 ENSG00000235129 ENSG00000235147 ENSG00000235151 ENSG00000235159 ENSG00000235181 ENSG00000235189 ENSG00000235190 ENSG00000235205 ENSG00000235211
ENSG00000235214 ENSG00000235232 ENSG00000235237 ENSG00000235238 ENSG00000235240 ENSG00000235243 ENSG00000235278 ENSG00000235280 ENSG00000235285 ENSG00000235286 ENSG00000235289 ENSG00000235290 ENSG00000235298 ENSG00000235303 ENSG00000235312 ENSG00000235316 ENSG00000235319 ENSG00000235323 ENSG00000235333 ENSG00000235338 ENSG00000235351 ENSG00000235354 ENSG00000235361 ENSG00000235363 ENSG00000235369
ENSG00000235371 ENSG00000235415 ENSG00000235420 ENSG00000235438 ENSG00000235449 ENSG00000235454 ENSG00000235489 ENSG00000235497 ENSG00000235501 ENSG00000235510 ENSG00000235513 ENSG00000235522 ENSG00000235534 ENSG00000235537 ENSG00000235546 ENSG00000235549 ENSG00000235550 ENSG00000235554 ENSG00000235559 ENSG00000235563 ENSG00000235581 ENSG00000235586 ENSG00000235616 ENSG00000235635 ENSG00000235636
ENSG00000235645 ENSG00000235655 ENSG00000235663 ENSG00000235665 ENSG00000235674 ENSG00000235677 ENSG00000235679 ENSG00000235685 ENSG00000235695 ENSG00000235720 ENSG00000235734 ENSG00000235738 ENSG00000235746 ENSG00000235748 ENSG00000235763 ENSG00000235785 ENSG00000235790 ENSG00000235816 ENSG00000235818 ENSG00000235819 ENSG00000235861 ENSG00000235876 ENSG00000235888 ENSG00000235901 ENSG00000235910
ENSG00000235911 ENSG00000235924 ENSG00000235944 ENSG00000235945 ENSG00000235955 ENSG00000235957 ENSG00000235967 ENSG00000235968 ENSG00000235988 ENSG00000235991 ENSG00000235993 ENSG00000235994 ENSG00000235997 ENSG00000236005 ENSG00000236008 ENSG00000236015 ENSG00000236017 ENSG00000236021 ENSG00000236030 ENSG00000236044 ENSG00000236053 ENSG00000236054 ENSG00000236080 ENSG00000236085 ENSG00000236099
ENSG00000236107 ENSG00000236121 ENSG00000236136 ENSG00000236146 ENSG00000236153 ENSG00000236165 ENSG00000236168 ENSG00000236182 ENSG00000236200 ENSG00000236208 ENSG00000236216 ENSG00000236229 ENSG00000236240 ENSG00000236255 ENSG00000236261 ENSG00000236262 ENSG00000236269 ENSG00000236277 ENSG00000236278 ENSG00000236281 ENSG00000236307 ENSG00000236318 ENSG00000236325 ENSG00000236333 ENSG00000236349
ENSG00000236352 ENSG00000236355 ENSG00000236360 ENSG00000236380 ENSG00000236382 ENSG00000236394 ENSG00000236407 ENSG00000236409 ENSG00000236411 ENSG00000236437 ENSG00000236440 ENSG00000236442 ENSG00000236445 ENSG00000236473 ENSG00000236474 ENSG00000236476 ENSG00000236480 ENSG00000236493 ENSG00000236504 ENSG00000236505 ENSG00000236514 ENSG00000236519 ENSG00000236527 ENSG00000236540 ENSG00000236555
ENSG00000236567 ENSG00000236580 ENSG00000236583 ENSG00000236591 ENSG00000236612 ENSG00000236615 ENSG00000236616 ENSG00000236617 ENSG00000236636 ENSG00000236643 ENSG00000236648 ENSG00000236658 ENSG00000236677 ENSG00000236698 ENSG00000236703 ENSG00000236710 ENSG00000236712 ENSG00000236751 ENSG00000236762 ENSG00000236773 ENSG00000236790 ENSG00000236807 ENSG00000236813 ENSG00000236816 ENSG00000236834
ENSG00000236857 ENSG00000236869 ENSG00000236877 ENSG00000236894 ENSG00000236908 ENSG00000236939 ENSG00000236953 ENSG00000236957 ENSG00000236963 ENSG00000237004 ENSG00000237008 ENSG00000237017 ENSG00000237021 ENSG00000237042 ENSG00000237053 ENSG00000237054 ENSG00000237057 ENSG00000237073 ENSG00000237074 ENSG00000237092 ENSG00000237099 ENSG00000237118 ENSG00000237121 ENSG00000237126 ENSG00000237130
ENSG00000237138 ENSG00000237139 ENSG00000237154 ENSG00000237158 ENSG00000237163 ENSG00000237166 ENSG00000237180 ENSG00000237193 ENSG00000237194 ENSG00000237206 ENSG00000237217 ENSG00000237234 ENSG00000237236 ENSG00000237249 ENSG00000237263 ENSG00000237264 ENSG00000237265 ENSG00000237268 ENSG00000237276 ENSG00000237298 ENSG00000237301 ENSG00000237308 ENSG00000237323 ENSG00000237331 ENSG00000237336
ENSG00000237352 ENSG00000237361 ENSG00000237363 ENSG00000237379 ENSG00000237380 ENSG00000237398 ENSG00000237402 ENSG00000237417 ENSG00000237423 ENSG00000237426 ENSG00000237436 ENSG00000237438 ENSG00000237451 ENSG00000237456 ENSG00000237478 ENSG00000237499 ENSG00000237517 ENSG00000237525 ENSG00000237530 ENSG00000237539 ENSG00000237553 ENSG00000237557 ENSG00000237580 ENSG00000237584 ENSG00000237590
ENSG00000237601 ENSG00000237609 ENSG00000237612 ENSG00000237620 ENSG00000237637 ENSG00000237643 ENSG00000237653 ENSG00000237661 ENSG00000237662 ENSG00000237669 ENSG00000237679 ENSG00000237682 ENSG00000237685 ENSG00000237687 ENSG00000237691 ENSG00000237716 ENSG00000237719 ENSG00000237728 ENSG00000237753 ENSG00000237758 ENSG00000237775 ENSG00000237782 ENSG00000237784 ENSG00000237786 ENSG00000237797
ENSG00000237810 ENSG00000237821 ENSG00000237835 ENSG00000237846 ENSG00000237848 ENSG00000237854 ENSG00000237861 ENSG00000237863 ENSG00000237864 ENSG00000237868 ENSG00000237874 ENSG00000237875 ENSG00000237876 ENSG00000237879 ENSG00000237887 ENSG00000237892 ENSG00000237897 ENSG00000237920 ENSG00000237922 ENSG00000237931 ENSG00000237938 ENSG00000237940 ENSG00000237945 ENSG00000237947 ENSG00000237955
ENSG00000237964 ENSG00000237970 ENSG00000237980 ENSG00000237982 ENSG00000237990 ENSG00000238013 ENSG00000238018 ENSG00000238021 ENSG00000238022 ENSG00000238041 ENSG00000238045 ENSG00000238048 ENSG00000238049 ENSG00000238055 ENSG00000238058 ENSG00000238085 ENSG00000238094 ENSG00000238108 ENSG00000238110 ENSG00000238123 ENSG00000238132 ENSG00000238138 ENSG00000238139 ENSG00000238150 ENSG00000238156
ENSG00000238164 ENSG00000238165 ENSG00000238166 ENSG00000238188 ENSG00000238221 ENSG00000238225 ENSG00000238249 ENSG00000238266 ENSG00000238268 ENSG00000238275 ENSG00000238279 ENSG00000238285 ENSG00000238286 ENSG00000238287 ENSG00000238290 ENSG00000238344 ENSG00000238755 ENSG00000239265 ENSG00000239280 ENSG00000239293 ENSG00000239332 ENSG00000239392 ENSG00000239405 ENSG00000239408 ENSG00000239432
ENSG00000239443 ENSG00000239445 ENSG00000239455 ENSG00000239500 ENSG00000239517 ENSG00000239523 ENSG00000239539 ENSG00000239552 ENSG00000239559 ENSG00000239569 ENSG00000239607 ENSG00000239614 ENSG00000239641 ENSG00000239719 ENSG00000239809 ENSG00000239831 ENSG00000239881 ENSG00000239899 ENSG00000239911 ENSG00000239919 ENSG00000239941 ENSG00000239944 ENSG00000239969 ENSG00000239985 ENSG00000239995
ENSG00000240002 ENSG00000240006 ENSG00000240033 ENSG00000240050 ENSG00000240063 ENSG00000240122 ENSG00000240132 ENSG00000240216 ENSG00000240338 ENSG00000240350 ENSG00000240429 ENSG00000240454 ENSG00000240477 ENSG00000240489 ENSG00000240490 ENSG00000240520 ENSG00000240524 ENSG00000240535 ENSG00000240568 ENSG00000240652 ENSG00000240666 ENSG00000240761 ENSG00000240774 ENSG00000240777 ENSG00000240790
ENSG00000240869 ENSG00000240875 ENSG00000240919 ENSG00000241030 ENSG00000241043 ENSG00000241095 ENSG00000241143 ENSG00000241146 ENSG00000241228 ENSG00000241318 ENSG00000241353 ENSG00000241383 ENSG00000241411 ENSG00000241418 ENSG00000241438 ENSG00000241439 ENSG00000241456 ENSG00000241473 ENSG00000241489 ENSG00000241532 ENSG00000241539 ENSG00000241572 ENSG00000241573 ENSG00000241622 ENSG00000241641
ENSG00000241661 ENSG00000241673 ENSG00000241690 ENSG00000241695 ENSG00000241721 ENSG00000241754 ENSG00000241767 ENSG00000241810 ENSG00000241859 ENSG00000241889 ENSG00000241907 ENSG00000241946 ENSG00000241975 ENSG00000241990 ENSG00000242001 ENSG00000242017 ENSG00000242062 ENSG00000242073 ENSG00000242097 ENSG00000242136 ENSG00000242142 ENSG00000242147 ENSG00000242156 ENSG00000242162 ENSG00000242176
ENSG00000242242 ENSG00000242244 ENSG00000242267 ENSG00000242326 ENSG00000242337 ENSG00000242358 ENSG00000242387 ENSG00000242411 ENSG00000242440 ENSG00000242444 ENSG00000242507 ENSG00000242552 ENSG00000242602 ENSG00000242613 ENSG00000242660 ENSG00000242675 ENSG00000242686 ENSG00000242687 ENSG00000242703 ENSG00000242735 ENSG00000242736 ENSG00000242737 ENSG00000242756 ENSG00000242759 ENSG00000242770
ENSG00000242797 ENSG00000242814 ENSG00000242849 ENSG00000242908 ENSG00000242948 ENSG00000242953 ENSG00000242960 ENSG00000242990 ENSG00000242992 ENSG00000243007 ENSG00000243014 ENSG00000243016 ENSG00000243022 ENSG00000243024 ENSG00000243085 ENSG00000243193 ENSG00000243225 ENSG00000243243 ENSG00000243280 ENSG00000243295 ENSG00000243300 ENSG00000243304 ENSG00000243347 ENSG00000243402 ENSG00000243423
ENSG00000243440 ENSG00000243479 ENSG00000243485 ENSG00000243491 ENSG00000243494 ENSG00000243495 ENSG00000243498 ENSG00000243501 ENSG00000243518 ENSG00000243583 ENSG00000243620 ENSG00000243635 ENSG00000243664 ENSG00000243675 ENSG00000243679 ENSG00000243680 ENSG00000243686 ENSG00000243696 ENSG00000243744 ENSG00000243766 ENSG00000243810 ENSG00000243915 ENSG00000243974 ENSG00000243993 ENSG00000244009
ENSG00000244031 ENSG00000244036 ENSG00000244039 ENSG00000244060 ENSG00000244061 ENSG00000244062 ENSG00000244065 ENSG00000244086 ENSG00000244142 ENSG00000244144 ENSG00000244153 ENSG00000244159 ENSG00000244167 ENSG00000244171 ENSG00000244183 ENSG00000244193 ENSG00000244239 ENSG00000244245 ENSG00000244255 ENSG00000244265 ENSG00000244273 ENSG00000244286 ENSG00000244300 ENSG00000244301 ENSG00000244310
ENSG00000244331 ENSG00000244358 ENSG00000244381 ENSG00000244422 ENSG00000244479 ENSG00000244480 ENSG00000244490 ENSG00000244513 ENSG00000244541 ENSG00000244556 ENSG00000244559 ENSG00000244560 ENSG00000244561 ENSG00000244573 ENSG00000244585 ENSG00000244619 ENSG00000244627 ENSG00000244649 ENSG00000244676 ENSG00000244730 ENSG00000244879 ENSG00000244932 ENSG00000245059 ENSG00000245112 ENSG00000245156
ENSG00000245261 ENSG00000245281 ENSG00000245322 ENSG00000245330 ENSG00000245385 ENSG00000245468 ENSG00000245526 ENSG00000245552 ENSG00000245662 ENSG00000245694 ENSG00000245750 ENSG00000245768 ENSG00000245904 ENSG00000245910 ENSG00000245958 ENSG00000246095 ENSG00000246100 ENSG00000246115 ENSG00000246203 ENSG00000246250 ENSG00000246263 ENSG00000246323 ENSG00000246334 ENSG00000246448 ENSG00000246451
ENSG00000246560 ENSG00000246596 ENSG00000246627 ENSG00000246851 ENSG00000246877 ENSG00000246889 ENSG00000246898 ENSG00000246982 ENSG00000247049 ENSG00000247199 ENSG00000247311 ENSG00000247317 ENSG00000247324 ENSG00000247373 ENSG00000247381 ENSG00000247570 ENSG00000247699 ENSG00000247735 ENSG00000247844 ENSG00000247853 ENSG00000247872 ENSG00000247903 ENSG00000248015 ENSG00000248050 ENSG00000248092
ENSG00000248101 ENSG00000248117 ENSG00000248118 ENSG00000248121 ENSG00000248127 ENSG00000248145 ENSG00000248159 ENSG00000248161 ENSG00000248162 ENSG00000248173 ENSG00000248192 ENSG00000248200 ENSG00000248208 ENSG00000248209 ENSG00000248216 ENSG00000248222 ENSG00000248227 ENSG00000248235 ENSG00000248236 ENSG00000248275 ENSG00000248278 ENSG00000248288 ENSG00000248305 ENSG00000248334 ENSG00000248336
ENSG00000248337 ENSG00000248340 ENSG00000248347 ENSG00000248394 ENSG00000248448 ENSG00000248452 ENSG00000248458 ENSG00000248459 ENSG00000248491 ENSG00000248503 ENSG00000248511 ENSG00000248517 ENSG00000248521 ENSG00000248528 ENSG00000248532 ENSG00000248537 ENSG00000248538 ENSG00000248554 ENSG00000248564 ENSG00000248577 ENSG00000248578 ENSG00000248587 ENSG00000248590 ENSG00000248621 ENSG00000248626
ENSG00000248639 ENSG00000248641 ENSG00000248652 ENSG00000248660 ENSG00000248668 ENSG00000248682 ENSG00000248693 ENSG00000248715 ENSG00000248717 ENSG00000248725 ENSG00000248727 ENSG00000248740 ENSG00000248751 ENSG00000248752 ENSG00000248767 ENSG00000248772 ENSG00000248780 ENSG00000248795 ENSG00000248807 ENSG00000248817 ENSG00000248821 ENSG00000248840 ENSG00000248846 ENSG00000248861 ENSG00000248873
ENSG00000248878 ENSG00000248881 ENSG00000248884 ENSG00000248895 ENSG00000248903 ENSG00000248916 ENSG00000248921 ENSG00000248925 ENSG00000248926 ENSG00000248929 ENSG00000248949 ENSG00000248955 ENSG00000248958 ENSG00000248986 ENSG00000248993 ENSG00000248996 ENSG00000248999 ENSG00000249012 ENSG00000249013 ENSG00000249014 ENSG00000249056 ENSG00000249079 ENSG00000249085 ENSG00000249092 ENSG00000249096
ENSG00000249098 ENSG00000249116 ENSG00000249129 ENSG00000249141 ENSG00000249149 ENSG00000249175 ENSG00000249189 ENSG00000249206 ENSG00000249209 ENSG00000249212 ENSG00000249216 ENSG00000249238 ENSG00000249240 ENSG00000249249 ENSG00000249262 ENSG00000249264 ENSG00000249266 ENSG00000249287 ENSG00000249307 ENSG00000249312 ENSG00000249319 ENSG00000249330 ENSG00000249334 ENSG00000249345 ENSG00000249352
ENSG00000249359 ENSG00000249360 ENSG00000249367 ENSG00000249372 ENSG00000249378 ENSG00000249410 ENSG00000249412 ENSG00000249421 ENSG00000249423 ENSG00000249460 ENSG00000249465 ENSG00000249467 ENSG00000249485 ENSG00000249494 ENSG00000249540 ENSG00000249565 ENSG00000249572 ENSG00000249590 ENSG00000249599 ENSG00000249600 ENSG00000249617 ENSG00000249650 ENSG00000249669 ENSG00000249673 ENSG00000249679
ENSG00000249686 ENSG00000249689 ENSG00000249721 ENSG00000249738 ENSG00000249740 ENSG00000249741 ENSG00000249743 ENSG00000249746 ENSG00000249763 ENSG00000249773 ENSG00000249786 ENSG00000249790 ENSG00000249808 ENSG00000249819 ENSG00000249834 ENSG00000249846 ENSG00000249852 ENSG00000249860 ENSG00000249881 ENSG00000249887 ENSG00000249888 ENSG00000249898 ENSG00000249934 ENSG00000249936 ENSG00000249942
ENSG00000249947 ENSG00000249956 ENSG00000249967 ENSG00000249973 ENSG00000249985 ENSG00000249986 ENSG00000249996 ENSG00000250030 ENSG00000250031 ENSG00000250038 ENSG00000250039 ENSG00000250061 ENSG00000250068 ENSG00000250080 ENSG00000250091 ENSG00000250103 ENSG00000250105 ENSG00000250114 ENSG00000250115 ENSG00000250129 ENSG00000250145 ENSG00000250156 ENSG00000250159 ENSG00000250174 ENSG00000250183
ENSG00000250189 ENSG00000250202 ENSG00000250222 ENSG00000250231 ENSG00000250238 ENSG00000250243 ENSG00000250244 ENSG00000250247 ENSG00000250258 ENSG00000250264 ENSG00000250282 ENSG00000250293 ENSG00000250299 ENSG00000250309 ENSG00000250316 ENSG00000250319 ENSG00000250329 ENSG00000250330 ENSG00000250331 ENSG00000250332 ENSG00000250339 ENSG00000250343 ENSG00000250344 ENSG00000250346 ENSG00000250347
ENSG00000250349 ENSG00000250354 ENSG00000250357 ENSG00000250362 ENSG00000250377 ENSG00000250381 ENSG00000250384 ENSG00000250385 ENSG00000250391 ENSG00000250398 ENSG00000250400 ENSG00000250409 ENSG00000250417 ENSG00000250424 ENSG00000250432 ENSG00000250441 ENSG00000250448 ENSG00000250458 ENSG00000250474 ENSG00000250500 ENSG00000250507 ENSG00000250508 ENSG00000250517 ENSG00000250519 ENSG00000250522
ENSG00000250529 ENSG00000250536 ENSG00000250538 ENSG00000250562 ENSG00000250564 ENSG00000250568 ENSG00000250574 ENSG00000250600 ENSG00000250602 ENSG00000250603 ENSG00000250609 ENSG00000250613 ENSG00000250620 ENSG00000250622 ENSG00000250629 ENSG00000250634 ENSG00000250644 ENSG00000250646 ENSG00000250654 ENSG00000250662 ENSG00000250666 ENSG00000250672 ENSG00000250678 ENSG00000250684 ENSG00000250692
ENSG00000250705 ENSG00000250711 ENSG00000250715 ENSG00000250727 ENSG00000250731 ENSG00000250740 ENSG00000250760 ENSG00000250762 ENSG00000250770 ENSG00000250771 ENSG00000250790 ENSG00000250815 ENSG00000250825 ENSG00000250835 ENSG00000250848 ENSG00000250850 ENSG00000250853 ENSG00000250860 ENSG00000250900 ENSG00000250905 ENSG00000250906 ENSG00000250910 ENSG00000250923 ENSG00000250929 ENSG00000250938
ENSG00000250956 ENSG00000250961 ENSG00000250962 ENSG00000250966 ENSG00000250971 ENSG00000250979 ENSG00000250980 ENSG00000250986 ENSG00000250995 ENSG00000250999 ENSG00000251003 ENSG00000251015 ENSG00000251038 ENSG00000251079 ENSG00000251101 ENSG00000251105 ENSG00000251107 ENSG00000251108 ENSG00000251112 ENSG00000251123 ENSG00000251131 ENSG00000251135 ENSG00000251148 ENSG00000251151 ENSG00000251161
ENSG00000251162 ENSG00000251171 ENSG00000251184 ENSG00000251186 ENSG00000251193 ENSG00000251196 ENSG00000251203 ENSG00000251204 ENSG00000251209 ENSG00000251215 ENSG00000251229 ENSG00000251271 ENSG00000251273 ENSG00000251279 ENSG00000251285 ENSG00000251291 ENSG00000251296 ENSG00000251298 ENSG00000251301 ENSG00000251309 ENSG00000251317 ENSG00000251322 ENSG00000251333 ENSG00000251334 ENSG00000251342
ENSG00000251348 ENSG00000251357 ENSG00000251378 ENSG00000251396 ENSG00000251405 ENSG00000251431 ENSG00000251435 ENSG00000251437 ENSG00000251440 ENSG00000251445 ENSG00000251450 ENSG00000251455 ENSG00000251461 ENSG00000251463 ENSG00000251464 ENSG00000251467 ENSG00000251483 ENSG00000251484 ENSG00000251495 ENSG00000251508 ENSG00000251516 ENSG00000251521 ENSG00000251526 ENSG00000251529 ENSG00000251535
ENSG00000251537 ENSG00000251548 ENSG00000251550 ENSG00000251569 ENSG00000251583 ENSG00000251584 ENSG00000251591 ENSG00000251593 ENSG00000251604 ENSG00000251614 ENSG00000251624 ENSG00000251635 ENSG00000251648 ENSG00000251666 ENSG00000251668 ENSG00000251670 ENSG00000251675 ENSG00000251682 ENSG00000251685 ENSG00000251775 ENSG00000251967 ENSG00000252011 ENSG00000252045 ENSG00000252096 ENSG00000252139
ENSG00000252190 ENSG00000252192 ENSG00000252200 ENSG00000252211 ENSG00000252284 ENSG00000252296 ENSG00000252408 ENSG00000252410 ENSG00000252425 ENSG00000252461 ENSG00000252719 ENSG00000252762 ENSG00000252787 ENSG00000252839 ENSG00000253013 ENSG00000253079 ENSG00000253086 ENSG00000253100 ENSG00000253105 ENSG00000253111 ENSG00000253118 ENSG00000253120 ENSG00000253125 ENSG00000253126 ENSG00000253133
ENSG00000253172 ENSG00000253180 ENSG00000253182 ENSG00000253186 ENSG00000253213 ENSG00000253217 ENSG00000253218 ENSG00000253224 ENSG00000253227 ENSG00000253228 ENSG00000253234 ENSG00000253242 ENSG00000253258 ENSG00000253261 ENSG00000253266 ENSG00000253269 ENSG00000253288 ENSG00000253294 ENSG00000253299 ENSG00000253318 ENSG00000253320 ENSG00000253329 ENSG00000253330 ENSG00000253338 ENSG00000253348
ENSG00000253362 ENSG00000253364 ENSG00000253379 ENSG00000253382 ENSG00000253383 ENSG00000253390 ENSG00000253394 ENSG00000253395 ENSG00000253396 ENSG00000253421 ENSG00000253422 ENSG00000253434 ENSG00000253438 ENSG00000253445 ENSG00000253460 ENSG00000253477 ENSG00000253480 ENSG00000253483 ENSG00000253496 ENSG00000253512 ENSG00000253528 ENSG00000253535 ENSG00000253541 ENSG00000253543 ENSG00000253546
ENSG00000253549 ENSG00000253552 ENSG00000253553 ENSG00000253563 ENSG00000253569 ENSG00000253570 ENSG00000253582 ENSG00000253603 ENSG00000253605 ENSG00000253606 ENSG00000253618 ENSG00000253633 ENSG00000253653 ENSG00000253665 ENSG00000253666 ENSG00000253667 ENSG00000253669 ENSG00000253683 ENSG00000253688 ENSG00000253691 ENSG00000253695 ENSG00000253697 ENSG00000253698 ENSG00000253702 ENSG00000253720
ENSG00000253723 ENSG00000253755 ENSG00000253771 ENSG00000253779 ENSG00000253785 ENSG00000253794 ENSG00000253798 ENSG00000253799 ENSG00000253801 ENSG00000253810 ENSG00000253813 ENSG00000253817 ENSG00000253821 ENSG00000253822 ENSG00000253823 ENSG00000253840 ENSG00000253852 ENSG00000253853 ENSG00000253865 ENSG00000253882 ENSG00000253884 ENSG00000253889 ENSG00000253897 ENSG00000253908 ENSG00000253917
ENSG00000253921 ENSG00000253924 ENSG00000253929 ENSG00000253930 ENSG00000253954 ENSG00000253968 ENSG00000253981 ENSG00000253997 ENSG00000254002 ENSG00000254010 ENSG00000254013 ENSG00000254027 ENSG00000254037 ENSG00000254042 ENSG00000254045 ENSG00000254064 ENSG00000254067 ENSG00000254070 ENSG00000254100 ENSG00000254104 ENSG00000254105 ENSG00000254106 ENSG00000254114 ENSG00000254119 ENSG00000254120
ENSG00000254124 ENSG00000254131 ENSG00000254134 ENSG00000254140 ENSG00000254150 ENSG00000254151 ENSG00000254182 ENSG00000254183 ENSG00000254185 ENSG00000254187 ENSG00000254197 ENSG00000254212 ENSG00000254216 ENSG00000254223 ENSG00000254225 ENSG00000254240 ENSG00000254244 ENSG00000254247 ENSG00000254262 ENSG00000254265 ENSG00000254268 ENSG00000254271 ENSG00000254273 ENSG00000254275 ENSG00000254279
ENSG00000254283 ENSG00000254286 ENSG00000254294 ENSG00000254308 ENSG00000254309 ENSG00000254314 ENSG00000254320 ENSG00000254328 ENSG00000254331 ENSG00000254332 ENSG00000254333 ENSG00000254342 ENSG00000254348 ENSG00000254358 ENSG00000254363 ENSG00000254367 ENSG00000254417 ENSG00000254427 ENSG00000254433 ENSG00000254436 ENSG00000254454 ENSG00000254479 ENSG00000254481 ENSG00000254483 ENSG00000254496
ENSG00000254498 ENSG00000254502 ENSG00000254518 ENSG00000254536 ENSG00000254547 ENSG00000254553 ENSG00000254554 ENSG00000254572 ENSG00000254583 ENSG00000254584 ENSG00000254590 ENSG00000254601 ENSG00000254607 ENSG00000254610 ENSG00000254623 ENSG00000254633 ENSG00000254635 ENSG00000254670 ENSG00000254678 ENSG00000254680 ENSG00000254687 ENSG00000254692 ENSG00000254699 ENSG00000254702 ENSG00000254706
ENSG00000254719 ENSG00000254722 ENSG00000254727 ENSG00000254728 ENSG00000254732 ENSG00000254733 ENSG00000254755 ENSG00000254762 ENSG00000254774 ENSG00000254779 ENSG00000254780 ENSG00000254791 ENSG00000254812 ENSG00000254824 ENSG00000254842 ENSG00000254843 ENSG00000254854 ENSG00000254855 ENSG00000254860 ENSG00000254871 ENSG00000254883 ENSG00000254887 ENSG00000254888 ENSG00000254893 ENSG00000254924
ENSG00000254929 ENSG00000254935 ENSG00000254943 ENSG00000254949 ENSG00000254952 ENSG00000254966 ENSG00000254973 ENSG00000254974 ENSG00000254979 ENSG00000255007 ENSG00000255010 ENSG00000255016 ENSG00000255045 ENSG00000255050 ENSG00000255052 ENSG00000255054 ENSG00000255065 ENSG00000255073 ENSG00000255074 ENSG00000255085 ENSG00000255088 ENSG00000255091 ENSG00000255093 ENSG00000255104 ENSG00000255105
ENSG00000255111 ENSG00000255113 ENSG00000255121 ENSG00000255136 ENSG00000255138 ENSG00000255139 ENSG00000255145 ENSG00000255159 ENSG00000255166 ENSG00000255169 ENSG00000255170 ENSG00000255182 ENSG00000255193 ENSG00000255198 ENSG00000255222 ENSG00000255232 ENSG00000255234 ENSG00000255236 ENSG00000255239 ENSG00000255254 ENSG00000255257 ENSG00000255267 ENSG00000255270 ENSG00000255276 ENSG00000255280
ENSG00000255283 ENSG00000255286 ENSG00000255288 ENSG00000255292 ENSG00000255293 ENSG00000255300 ENSG00000255308 ENSG00000255318 ENSG00000255326 ENSG00000255327 ENSG00000255329 ENSG00000255330 ENSG00000255339 ENSG00000255354 ENSG00000255356 ENSG00000255358 ENSG00000255369 ENSG00000255379 ENSG00000255397 ENSG00000255400 ENSG00000255432 ENSG00000255439 ENSG00000255441 ENSG00000255465 ENSG00000255469
ENSG00000255471 ENSG00000255507 ENSG00000255508 ENSG00000255513 ENSG00000255517 ENSG00000255518 ENSG00000255519 ENSG00000255530 ENSG00000255533 ENSG00000255535 ENSG00000255551 ENSG00000255552 ENSG00000255563 ENSG00000255568 ENSG00000255581 ENSG00000255585 ENSG00000255595 ENSG00000255606 ENSG00000255627 ENSG00000255639 ENSG00000255641 ENSG00000255642 ENSG00000255663 ENSG00000255664 ENSG00000255669
ENSG00000255700 ENSG00000255703 ENSG00000255726 ENSG00000255730 ENSG00000255734 ENSG00000255790 ENSG00000255819 ENSG00000255835 ENSG00000255838 ENSG00000255864 ENSG00000255872 ENSG00000255883 ENSG00000255899 ENSG00000255900 ENSG00000255909 ENSG00000255910 ENSG00000255916 ENSG00000255921 ENSG00000255933 ENSG00000255947 ENSG00000255949 ENSG00000255965 ENSG00000255966 ENSG00000255968 ENSG00000255972
ENSG00000255977 ENSG00000255983 ENSG00000255992 ENSG00000255995 ENSG00000256007 ENSG00000256028 ENSG00000256030 ENSG00000256035 ENSG00000256073 ENSG00000256077 ENSG00000256083 ENSG00000256100 ENSG00000256108 ENSG00000256148 ENSG00000256164 ENSG00000256167 ENSG00000256176 ENSG00000256196 ENSG00000256206 ENSG00000256209 ENSG00000256210 ENSG00000256237 ENSG00000256248 ENSG00000256276 ENSG00000256280
ENSG00000256311 ENSG00000256343 ENSG00000256351 ENSG00000256371 ENSG00000256372 ENSG00000256377 ENSG00000256379 ENSG00000256393 ENSG00000256407 ENSG00000256448 ENSG00000256450 ENSG00000256464 ENSG00000256482 ENSG00000256494 ENSG00000256499 ENSG00000256500 ENSG00000256514 ENSG00000256540 ENSG00000256557 ENSG00000256566 ENSG00000256591 ENSG00000256594 ENSG00000256615 ENSG00000256632 ENSG00000256633
ENSG00000256637 ENSG00000256646 ENSG00000256664 ENSG00000256681 ENSG00000256704 ENSG00000256717 ENSG00000256720 ENSG00000256725 ENSG00000256742 ENSG00000256748 ENSG00000256763 ENSG00000256769 ENSG00000256774 ENSG00000256779 ENSG00000256790 ENSG00000256803 ENSG00000256810 ENSG00000256825 ENSG00000256827 ENSG00000256837 ENSG00000256843 ENSG00000256851 ENSG00000256861 ENSG00000256902 ENSG00000256913
ENSG00000256917 ENSG00000256925 ENSG00000256943 ENSG00000256950 ENSG00000256951 ENSG00000256963 ENSG00000256966 ENSG00000256982 ENSG00000256984 ENSG00000257048 ENSG00000257052 ENSG00000257060 ENSG00000257065 ENSG00000257078 ENSG00000257097 ENSG00000257125 ENSG00000257126 ENSG00000257129 ENSG00000257135 ENSG00000257137 ENSG00000257139 ENSG00000257155 ENSG00000257169 ENSG00000257179 ENSG00000257199
ENSG00000257221 ENSG00000257228 ENSG00000257237 ENSG00000257252 ENSG00000257271 ENSG00000257287 ENSG00000257302 ENSG00000257303 ENSG00000257319 ENSG00000257327 ENSG00000257336 ENSG00000257341 ENSG00000257343 ENSG00000257345 ENSG00000257355 ENSG00000257359 ENSG00000257360 ENSG00000257364 ENSG00000257379 ENSG00000257390 ENSG00000257405 ENSG00000257415 ENSG00000257433 ENSG00000257444 ENSG00000257477
ENSG00000257488 ENSG00000257489 ENSG00000257497 ENSG00000257503 ENSG00000257512 ENSG00000257526 ENSG00000257539 ENSG00000257545 ENSG00000257564 ENSG00000257576 ENSG00000257582 ENSG00000257599 ENSG00000257622 ENSG00000257624 ENSG00000257643 ENSG00000257649 ENSG00000257657 ENSG00000257674 ENSG00000257681 ENSG00000257683 ENSG00000257718 ENSG00000257725 ENSG00000257767 ENSG00000257777 ENSG00000257800
ENSG00000257803 ENSG00000257808 ENSG00000257818 ENSG00000257830 ENSG00000257839 ENSG00000257847 ENSG00000257878 ENSG00000257883 ENSG00000257896 ENSG00000257912 ENSG00000257921 ENSG00000257935 ENSG00000257941 ENSG00000257953 ENSG00000257954 ENSG00000257966 ENSG00000257991 ENSG00000258010 ENSG00000258011 ENSG00000258017 ENSG00000258033 ENSG00000258036 ENSG00000258038 ENSG00000258048 ENSG00000258051

Factor: ERG (ETS transcription factor ERG)
